Phenotype: abnormal ameloblast morphology
Species: Mus musculus
Database: Mouse Genome Informatics, Mammalian Phenotype annotations of single-gene genotypes
Description: any structural anomaly of the tall, columnar, polarized epithelial cell in the innermost layer of the enamel organ (inner enamel epithelium) of a developing tooth, involved with the formation of enamel matrix
Identifier: MP:0002650
Synonyms: abnormal ameloblast cell morphology; abnormal enamel secreting cell morphology
Parent terms: is a abnormal enamel development
Child terms with annotated genes: ameloblast degeneration (4); abnormal ameloblast differentiation (4); abnormal Tomes' process morphology (2)

Genes whose perturbation gives this phenotype (16):
- Ambn (ameloblastin): Ambn<tm1Nid>/Ambn<tm1Nid> PMID:15583034
- Amelx (amelogenin, X-linked): Amelx<tm1Msnd>/Amelx<tm1Msnd> PMID:16707492; Amelx<tm2Msnd>/Amelx<tm2Msnd> PMID:16707492; Amelx<Rgsc888>/Amelx<+> PMID:20067920; 2 more
- Amtn (amelotin): Amtn<tm1Tigm>/Amtn<tm1Tigm> PMID:25715379
- Bcl11b (B cell leukemia/lymphoma 11B): Bcl11b<tm1.2Leid>/Bcl11b<tm1.2Leid> PMID:19251658; Bcl11b<m1Jpk>/Bcl11b<tm1Jpk> PMID:23727454
- Enam (enamelin): Enam<tm1.1Jcch>/Enam<tm1.1Jcch> PMID:24603688
- Fam20a (FAM20A, golgi associated secretory pathway pseudokinase): Fam20a<tm1Lex>/Fam20a<tm1Lex> PMID:22732358
- Lama3 (laminin, alpha 3): Lama3<tm1Crt>/Lama3<tm1Crt> PMID:10366601
- Mast4 (microtubule associated serine/threonine kinase family member 4): Mast4<em1Sjkm>/Mast4<em1Sjkm> PMID:38945953
- Mmp20 (matrix metallopeptidase 20 (enamelysin)): Mmp20<tm1Jdb>/Mmp20<tm1Jdb> PMID:12393861
- Nectin1 (nectin cell adhesion molecule 1): Nectin1<tm1Mjd>/Nectin1<tm1Mjd> PMID:18703497
- Odaph (odontogenesis associated phosphoprotein): Odaph<tm1Cya>/Odaph<tm1Cya> PMID:33772937
- Pax9 (paired box 9): Pax9<tm1Hpt>/Pax9<tm1Rbal> PMID:16236760
- Postn (periostin, osteoblast specific factor): Postn<tm1Kudo>/Postn<tm1Kudo> PMID:16497272; Postn<tm1Sjc>/Postn<tm1Sjc> PMID:16314533
- Sp3 (trans-acting transcription factor 3): Sp3<tm1Sus>/Sp3<tm1Sus> PMID:10675334
- Sp6 (trans-acting transcription factor 6): Sp6<tm1.1Ibmm>/Sp6<tm1.1Ibmm> PMID:18297738
- Wdr72 (WD repeat domain 72): Wdr72<tm1a(KOMP)Wtsi>/Wdr72<tm1a(KOMP)Wtsi> PMID:25008349

Further genes annotated to more specific terms (6):
- Agpat2 (1-acylglycerol-3-phosphate O-acyltransferase 2)
- Irx1 (Iroquois homeobox 1)
- Msx2 (msh homeobox 2)
- Nfe2l2 (nuclear factor, erythroid derived 2, like 2)
- Tgfb1 (transforming growth factor, beta 1)
- Tnn (tenascin N)
